Organism: Homo sapiens
Source: DisGeNET, all sources
Class: Finding

Score 0.1 to 0.3 (7):
NDUFB8, NDUFS2, EXOSC9, SURF1, CNTNAP1, SCO2, NDUFAF3

Disease: Elevated brain lactate level by MRS
UMLS: C4022762
